Gene list: pronuclear migration failure early emb WBPhenotype:0001153
Species: Caenorhabditis elegans
Database: WormEnrichr library RNAi Phenotypes WormBase 2018
Set type: genes associated with a phenotype

Genes (11):
- dli-1 (Dynein light intermediate chain)
- ptr-2 (SSD domain-containing protein)
- tac-1 (Transforming acid coiled-coil-containing protein 1)
- lis-1 (Lissencephaly-1 homolog)
- spd-5 (Spindle-defective protein 5)
- zyg-9 (Zygote defective protein 9)
- dhc-1 (Dynein heavy chain, cytoplasmic)
- sep-1 (Separin homolog sep-1)
- cyk-4 (Rac GTPase-activating protein 1)
- atad-3 (ATPase family AAA domain-containing protein 3)
- rfc-3 (Replication factor C subunit 3)
